negative regulation of neuron projection regeneration
Homo sapiens, Harmonizome dataset GO Biological Process Annotations 2025

Any process that stops, prevents, or reduces the frequency, rate or extent of neuron projection regeneration, the regrowth of neuronal processes such as axons or dendrites following their loss or damage. (Gene Ontology, GO_0070571)

Link: http://amigo.geneontology.org/amigo/term/GO:0070571
Set type: biological process
Association: gene-biological process associations from curated gene annotations
Measurement: association by literature curation

Genes (8):
EPHA4, INPP5F, RTN4RL1, PTPRS, FIGNL2, RTN4R, THY1, CERS2
